# MEIS1 (Meis homeobox 1)

Organism: Homo sapiens
Source: ChEA3 tissue library, retina
Content: genes co-expressed with the factor in samples of this tissue

Co-expressed genes (300):
ZNF608, CHD7, TTC21B, CSRNP3, SSBP2, ADGRB3, THSD7A, TRDMT1, PRDM13, ZBTB10, ADGRL2, RFX3, STOX2, PHIP, PURG, ARHGEF26, CREB1, EPC2, MAGI1, SRGAP3, DLL1, TOP2B, KALRN, PAN3, KMT5B,
MAPK8, SORCS1, JAKMIP2, ZFP62, TRIM24, ZEB2, USP47, PLXNC1, TRIM71, UBR5, KCNMB4, ADGRL3, ZNF354C, BHLHE22, NWD2, ZNF704, ZNF292, CRACD, ACVR2A, PTPRO, TET1, SENP7, FZD3, GTF2IRD2B, NEUROG2,
PTPRG, SLCO5A1, CNTRL, LRRTM3, PCM1, PGAP1, ZNF385D, DPY19L2, RORB, FZD5, TRIM13, MED13L, PTPRD, RNF144A, LGR4, CPSF6, ZNF454, RP3-403A15.5, ACVR2B, CXXC4, STAG1, CLVS1, N4BP2, P2RY12, SOX2,
FRYL, ATF7IP, LHX9, TNKS, NRCAM, NR2E1, MATR3, GRIA4, C2CD5, ADGRA1, FBXW7, DCLK2, ILDR2, KAT6B, PTPRQ, COL2A1, HECTD2, CRB1, NBEA, RBM12B, NAA16, TTC23L, MYO16, TMTC2, GTF2I,
ZNF84, NRARP, CLASP2, WDFY3, ARMC8, SF3B1, SIX6, DMTF1, ZNF662, ARHGAP21, CUX2, GRIP1, MSL2, PPIEL, NSD3, FOXP2, SAMTOR, PAX6, FAM184B, P2RY1, KIDINS220, ZNF596, ZNF660, AKT3, POU2F1,
DENND11, KLF12, ZNF638, SECISBP2, AGO4, HES5, NKTR, TFDP2, CREBZF, ZKSCAN7, FAM184A, REV1, GPM6A, CCNT2, ZNF197, TUT4, MAB21L1, LRRN3, ZNF214, RSBN1, TMTC4, SNAPC3, C9orf72, BACH2, MVB12B,
SORCS2, RP11-524C21.1, ZNF518A, CDH12P2, PLPPR1, CENPC, ZMYM2, FAM13C, ANKRD20A2P, NCAM1, SLC4A8, SEMA6A, ANGPTL1, MYB, SCN3A, DACH1, PHF20L1, CASD1, EPHA5, RP11-248C1.3, REPS1, EMSY, C2orf68, UBN2, NR2C2,
ZNF250, TRIM33, PTF1A, MTERF2, KIAA1958, MON2, MOB3B, ZNF248, ELF2, ZEB1, CAMK4, ZBTB37, PDS5B, PDE7A, ZXDC, RGS22, ZDHHC17, CNOT6L, DTX4, PPM1L, OGA, PLEKHA8, ZNF678, MLLT10, BBIP1,
PTPRZ1, ZSWIM5, PCMTD1, ZC3H12C, AIF1L, BAZ2B, LRRC3B, CNOT2, PCF11, RP11-213G2.3, ANKRD10, CEP41, CCDC88A, PLEKHG1, EPM2AIP1, MTF2, ENKUR, GLI3, FEZF2, DCLK1, PHF14, PDIK1L, KANSL3, EPHB2, NSUN6,
MEGF10, LRP6, PCDHB3, TEKT2, LCORL, SMARCAD1, SALL4P7, ZNF117, DCAF16, CASTOR3P, PCDH8, WDR19, NPY1R, DNMT3A, CCDC14, ZSCAN23, DST, NSD1, BTNL2, ZNF502, CEP290, SKIDA1, MAP3K7, STXBP5L, SEMA5A,
SLC25A27, ZFP37, PUM1, FUT9, FAM117B, HDAC4, QTMAN, HDAC9, PCGF3, NRXN1, RASGEF1B, TAFA2, TOX, NHLRC2, GLCCI1, ZIC5, FAT3, WDR48, CRBN, AMER2, TIA1, RIPOR2, SOX4, MAP1B, RIMS3,
ST18, ZNF3, ZNF654, STAG3, ASCL1, TTLL7, RP4-777O23.3, STON1, YTHDC1, SUGT1, SPAST, TDRD6, RGS12, WDR33, OSGEPL1, EPC1, ZKSCAN1, CH17-64J14.4, SCYL3, MARCKS, ZNF644, GRIA2, RBBP4, EFCAB7, HMX1
